Organism: Rattus norvegicus
Source: Rat Genome Database disease ontology annotations
Evidence codes: ISS sequence or structural similarity

Genes annotated directly (1):
- Braf (B-Raf proto-oncogene, serine/threonine kinase): ISS from MouseDO

Disease: Langerhans-cell histiocytosis
A histiocytosis that is characterized by clonal proliferation of Langerhans cells.
Identifier: DOID:2571
Synonyms: generalized histiocytosis; Hand Schueller Christian Disease; Hand Schueller Christian Syndrome; Hand Schüller Christian Disease; Hand Schüller Christian Syndrome; Hashimoto-Pritzger Disease
Parent terms: is a interstitial lung disease; is a histiocytosis
